Organism: Homo sapiens
Source: Harmonizome dataset GeneRIF Biological Term Annotations
Set type: biological term
Association: gene-biological term associations from literature-supported statements describing functions of genes
Measurement: association by literature curation

Genes (40):
- ABHD5 (abhydrolase domain containing 5, lysophosphatidic acid acyltransferase)
- CDKN1B (cyclin dependent kinase inhibitor 1B)
- SLC27A4 (solute carrier family 27 member 4)
- KRT16 (keratin 16)
- LCN2 (lipocalin 2)
- CDKN1A (cyclin dependent kinase inhibitor 1A)
- MC1R (melanocortin 1 receptor)
- FADS2 (fatty acid desaturase 2)
- TP53 (tumor protein p53)
- BRAF (B-Raf proto-oncogene, serine/threonine kinase)
- BIRC5 (baculoviral IAP repeat containing 5)
- IL1B (interleukin 1 beta)
- PLIN1 (perilipin 1)
- EGFR (epidermal growth factor receptor)
- FDFT1 (farnesyl-diphosphate farnesyltransferase 1)
- PLIN2 (perilipin 2)
- MME (membrane metalloendopeptidase)
- AMACR (alpha-methylacyl-CoA racemase)
- NES (nestin)
- PDPN (podoplanin)
- POMC (proopiomelanocortin)
- MC5R (melanocortin 5 receptor)
- AR (androgen receptor)
- ESR1 (estrogen receptor 1)
- ANPEP (alanyl aminopeptidase, membrane)
- CDKN2A (cyclin dependent kinase inhibitor 2A)
- HRAS (HRas proto-oncogene, GTPase)
- DPP4 (dipeptidyl peptidase 4)
- BRCA1 (BRCA1 DNA repair associated)
- BRCA2 (BRCA2 DNA repair associated)
- NLRP3 (NLR family pyrin domain containing 3)
- NR1H3 (nuclear receptor subfamily 1 group H member 3)
- PGRMC1 (progesterone receptor membrane component 1)
- KRT14 (keratin 14)
- CTNNB1 (catenin beta 1)
- ANGPTL4 (angiopoietin like 4)
- KRT19 (keratin 19)
- CYP26A1 (cytochrome P450 family 26 subfamily A member 1)
- LEF1 (lymphoid enhancer binding factor 1)
- H4C16 (H4 histone 16)

Gene set: sebaceous
